Organism: Homo sapiens
Source: Enrichr library Virus-Host PPI P-HIPSTer 2020
Set type: human proteins that interact, or are predicted to interact, with a virus or viral protein
Resource: http://phipster.org/

Genes (574):
ERBB4, ANKMY1, GABPA, TNKS2, DCLK3, PDGFRB, RFXANK, NFKBIL1, ANKRD34A, PLK3, TRPC4, PSKH1, MAPK3, PPP1R13L, GSK3B, ANKRD46, SRC, PPP1CB, CDK11B, ETS1, AURKC, KIDINS220, TRPV5, A8MYG8, HSPA4,
RELA, STK31, POTEF, NFKBIE, DCLK1, LMCD1, KALRN, ASZ1, ARHGEF28, TUBB2B, CDK9, ANKRD20A3P, ANKRD39, IKBKB, PRKCI, TNNI3K, ISL1, MELK, IKBKE, ANKRD52, FYN, ANKRD26P1, ANKS3, ANKRD53, PRKY,
TNIK, POTEM, ZNF185, RSKR, CLIP3, MAP3K8, GLS, STK25, NFAT5, MAPK14, ANKRD29, ZDHHC13, STRADB, ANKRD2, OBI1, STK36, TUBB6, STKLD1, OXSR1, RNF113B, GRK2, MAPK4, ANKRD18A, MAP4K1, ABTB1,
IRAK2, PCGF6, TP53, ANKLE1, MASTL, ANKRD7, RPS6KA1, TRPC6, ASB11, RPS6KB1, DGKZ, EHMT2, ANKRD49, ELK3, CCDC144A, ANKRD36, PPP2CA, ABLIM2, MAPK8, STK24, PRKCE, KANK1, PXN, MAST4, USH1G,
HIPK2, BCL6, ASB8, TP53BP2, PTK6, ANKDD1A, YWHAQ, MYO3B, ANKRD13C, PRKCD, STK32C, TUBA8, KIAA1217, KMT2A, PSMD10, PDPK2P, ASAP1, ELK4, NRARP, HSP90AB1, STAT1, CASP1, POTEB2, TRIM10, POTEH,
ANKLE2, ACAP2, DAPK3, RAG1, ANKRD27, GIT1, POTEC, LRRK1, TRPV6, DDR2, LATS1, RBBP6, ANKRD42, ETS2, ANKRD20A4P, CDKL4, PPP1CC, TUBB4B, A6NKZ8, ASAP3, ACBD6, POTEE, ANKRD37, LIMD1, PRKG1,
ANKHD1, ANKRD33, DCLK2, MPHOSPH8, NEK3, CASKIN1, PAK6, ASB12, ANKS1B, ANKRD1, DGKI, GRK6, REL, CSNK1D, ERBB3, ANKIB1, LCORL, TEX14, DST, CASKIN2, CAMTA1, CDKN2C, CHUK, CLPB, SMAP2,
AKT1, TP73, ACAP3, ACAP1, PHKG2, ANKRD20A8P, CSNK2A3, AKAP13, MAPK15, DAPK1, PPP1R16A, ASB15, ANKS4B, NEK10, MAST2, CDK11A, SBK2, MIB2, NFKB1, TRIM5, RPS6KL1, ANKMY2, PRKG2, TRPC1, TNKS,
PRKCZ, RAI14, TSSK2, PRICKLE2, PRKACA, YWHAH, ASB3, KANK3, SRPK2, FEM1A, DZANK1, NEK4, RCOR1, CDK4, ANKFN1, ANKZF1, SUMO2, ANKRD63, CDK6, TUBB1, CCDC87, ILK, TUBA3E, TRIM28, MAP3K1,
ANKFY1, PLK2, BARD1, EHMT1, PLK1, AGAP7P, PPP1R12C, ANKRD28, NUDT12, ANKRD54, SOWAHD, SOWAHC, ERG, NOTCH2, HSP90AA1, ASB9, ANKRD9, IGF1R, GABPB1, TRIM73, CTNNB1, PHKG1, ACVR1C, PPP1R13B, NFKB2,
EP300, TOM1L2, ANKEF1, DYRK2, CDKN2B, FEM1B, NFKBIZ, TUBA3C, ANKRD30B, CASP8, PRICKLE1, ANKRD17, CDKL1, LRRK2, ANKK1, ANKRD45, GAK, GSK3A, STK17B, TRAF3, KANK2, PPP1R16B, ASB6, MSN, CASP10,
CAMTA2, FHL2, NFKBIA, PRKACB, CLK4, VCAM1, CDK13, MINK1, ANKRD19P, SOWAHA, TRPV2, BRCA1, ASPG, FN1, TUBA1C, POTEB, ASB1, GABPB2, CSNK1E, DMPK, CASP5, POTEJ, FEM1C, RIPK4, RBPJ,
PPP1R12A, ANKRD22, MAST3, PAK2, CASP9, AGAP1, CLIP4, SHANK1, MAP3K2, NIM1K, SQSTM1, PML, PSMC1, ABTB3, CHFR, MAPK13, OTC, LTN1, POLR1G, MAPK7, PSMD4, ASB14, RNASEL, MAPK6, PAK3,
HSPA5, PLEC, PIM1, PRKAA1, AGAP4, SCYL2, STK33, ANKRD34B, BCL3, ANKRA2, MAP2K7, HIPK4, ANKRD16, HIPK1, OSTF1, ABTB2, YWHAB, NEK1, TRPC5, STX2, NUAK1, NFATC3, MARK3, ANKAR, TUBA1A,
ANKRD20A5P, MAK, ANKRD34C, CTTNBP2, EGFR, CDKN2A, POTED, CASP7, RPS6KC1, NEK9, CSNK1A1, ARX, GPANK1, ESPN, PLA2G6, ANKRD30A, RPS3, TSSK3, HSPA8, ANK2, TUBB2A, ANKRD33B, RAD23B, EZR, GATA2,
BCOR, STK40, CDK2, CDK8, YWHAZ, CASP4, AGAP2, ANKRD65, MAPK1, RNF135, ANKS6, CDK16, TANC2, ASB2, CCDC144CP, ANK1, BCORL1, NOTCH3, PRKCQ, MAP4K5, TRPC7, STK4, AGAP11, TUBB8, CASP2,
PRKCB, Q5T2P9, ANKRD13B, ZNHIT1, CILK1, ANKRD20A1, ETV5, YWHAE, ANKRD20A2P, TSSK4, TRPV1, NOTCH4, LHX8, PIK3AP1, PPP1CA, PPP1R12B, ANKDD1B, TUBA4B, ANKRD11, ETV4, HECTD1, CAMKV, TTBK1, TP53RK, IRAK1,
ASB16, TUBB3, NFKBIB, NEK6, SLF1, A8MQB9, AGAP3, ASAP2, SHANK3, CDKL5, RASGRP4, CDKN2D, TUBA1B, POTEA, ERF, ESPNL, ANKRD44, AURKA, CDKL2, ANKRD36C, UBC, ANKRD24, CSNK2A1, STAT3, CDK15,
CCDC144BP, NOTCH1, TSSK1B, ANKRD12, CASP3, UACA, MAPK10, BRSK1, IBTK, ANKRD10, ANKRD62, UBD, ASB10, GRB2, AGAP9, LIMS2, ANKRD66, POTEG, ASB7, ASB5, MAP3K11, HACE1, ANKRD61, MAP3K13, SOWAHB,
TADA2A, ANKRD13A, YWHAG, ANKRD18B, ANKRD50, ULK2, RNF186, CDK14, ANKRD35, RPL24, AGAP6, ASB18, ZDHHC17, ASB13, RPS6KA4, MYO16, BANK1, GRK5, ANKRD55, CDK1, ANKS1A, AKT3, TRPA1, TUBG1, OSBPL1A,
DYRK3, ANKRD30BL, ANKRD60, ANKRD31, DYRK1A, PPP1R27, TRANK1, MAP4K2, ASB4, TONSL, KRIT1, BAG3, PRKX, GATA6, KANK4, MIB1, NLK, LYN, CASP12, ANKRD26, APP, GIT2, CAMK1, TUBB, RNF5,
PIM2, VARS1, GLS2, ANK3, RELB, FANK1, MID1, TUBB4A, CDK20, DYRK4, CDK10, PRPF19, WTIP, IRAK3, PKN2, PAK1, ANKRD40, RNF10, PRKCA, POTEI, TUBG2, TANC1, AGAP5, ERBB2, PIM3,
TUBA4A, CHEK1, SFN, ESR1, STK17A, INVS, ANKRD23, PEX10, MTPN, CASP14, PRKACG, SGK2, TAP2, ANKRD6, GRK1, SNCAIP, ANKRD36B, PDPK1, PNCK, NFKBID, Q5SRD3, NUAK2, CAMK1D, RBX1

Set: Orf virus ORF126 ankyrin repeat protein
